Organism: Homo sapiens
Source: miEAA, NPInter mature

microRNAs (2):
- hsa-miR-1251-5p
- hsa-miR-221-3p

microRNA set: PITPNM1
